# nuclear type mitochondrial complex I deficiency 23

Organism: Rattus norvegicus
Source: Alliance of Genome Resources disease annotations
Evidence codes: IEA electronic annotation

A nuclear type mitochondrial complex I deficiency that has material basis in homozygous or compound heterozygous mutation in the NDUFA12 gene on chromosome 12q22.

Associated genes (1):
- Ndufa12 (NADH:ubiquinone oxidoreductase subunit A12): implicated via orthology, IEA based on NDUFA12 (Hsa)

Identifier: DOID:0112087
Synonyms: MC1DN23
Parent terms: is a autosomal recessive disease; is a nuclear type mitochondrial complex I deficiency
